Organism: Sus scrofa
Source: Gene Ontology annotations
Aspect: biological process
Evidence codes: IEA electronic annotation; ISS sequence or structural similarity

Genes annotated directly (1):
- SOX10 (SRY-box transcription factor 10): involved in, ISS

Genes annotated directly: involved in, IEA (5):
BIN3, NIPBL, KDF1, DMBX1, STRA6

Further genes annotated to more specific terms (95):
NPPC EDN2 ULK2 NOTCH1 HDGFL2 NKD1 CYFIP1 APOA5 FLRT1 C9orf72 DCAF13 APP NRP2 EFNA5 LEP CER1 NRN1L PSAP CFLAR PTGFRN LRP4 PRICKLE1 FGF10 MDK AKIRIN1
YAP1 CDKN1A DIPK2A VPS54 SLIT2 DCLK1 TGFB2 LLPH NPR2 SEMA5B EVC ULK1 TNFAIP6 CHRND SLIT3 CPNE1 EDNRA GATA4 PSAPL1 MSTN NINJ1 IMPACT TMEM108 RARG NRP1
LHX1 PTN DDR2 PLXNA3 FZD9 BMPR1B SOX9 ZNF830 NRN1 SEMA5A ERBB4 CDKL3 MESP1 DLL1 CD81 USP9X GUCA2B CD9 EFHC2 FLRT3 BMP10 SEMA3F MYMX ZPR1 S1PR1
CHRNA1 SELENON KIF26B APOD CTNNB1 A0A286ZKY5 SSNA1 EP300 ATF2 SLIT1 RLN2 ANXA1 FGF7 IER3IP1 LEPR FGF1 MYOD1 EDN1 CCN3 TSC22D4

GO term: developmental growth
The increase in size or mass of an entire organism, a part of an organism or a cell, where the increase in size or mass has the specific outcome of the progression of the organism over time from one condition to another.
Identifier: GO:0048589
Parent terms: is a growth; part of developmental process
Child terms with annotated genes: preantral ovarian follicle growth (1); antral ovarian follicle growth (4); ovarian cumulus expansion (2); blastocyst growth (2); multicellular organism growth (4); organ growth (23); tissue regeneration (23); developmental cell growth (38); skeletal muscle tissue growth (4); synaptic assembly at neuromuscular junction (2); cardiac muscle tissue growth (5); developmental growth involved in morphogenesis (45)
